Organism: Macaca mulatta
Source: Gene Ontology annotations
Aspect: molecular function
Evidence codes: IBA biological aspect of ancestor; IEA electronic annotation

Genes annotated directly (1):
- SHPK: enables, IBA; IEA

GO term: sedoheptulokinase activity
Catalysis of the reaction: ATP + sedoheptulose = ADP + 2 H+ + sedoheptulose 7-phosphate.
Identifier: GO:0050277
Parent terms: is a kinase activity; is a phosphotransferase activity, alcohol group as acceptor
